# mRNA deadenylation variant

Organism: Caenorhabditis elegans
Source: WormBase phenotype annotations

Animals exhibit variations in the extent to which polyadenylated mRNA transcripts become deadenylated

Genes whose perturbation gives this phenotype (1):
- alg-1 (Protein argonaute-1): (RNAi) WBPaper00037823

Identifier: WBPhenotype:0002151
Parent terms: is a RNA metabolism variant
